Transcription factor: ZNF337 (zinc finger protein 337)
Species: Homo sapiens
Database: DoRothEA, low-confidence levels D and E
Confidence scale: A (highest, curated) to E (lowest, predicted from motifs or co-expression)

Confidence E, positive mode of regulation (157):
CAPRIN2, MC1R, ZMAT1, WBP1, ZNF382, SZT2, ZNF662, ZNF10, MED28, MAP3K12, RABL2A, NBPF9, MYO15B, MYH3, TRMT10B, DNAH1, SEC31B, ZNF514, ZNF546, POGZ, MAU2, FHIP1B, EDC4, ZNF862, RBBP6,
EXOC7, ZNF283, DOP1A, INTS3, ZNF528, HPS4, IQCC, SFI1, DIP2A, NCBP3, DMTF1, PHC1, ZNF793, SNRNP70, SRRM2, ZSCAN30, ZNF83, PCGF3, DDX17, ARL10, CUL9, LHX4, RXRB, NEURL4, ARMCX4,
ZNF808, GABBR1, ZNF417, NEK9, ZNF84, NKTR, TEKTIP1, NISCH, KHNYN, WDR27, PCF11, ZNF274, AMY2B, ZNF529, AAAS, JMJD7-PLA2G4B, CPSF7, GPRASP1, EP400, RBM5, ZNF471, SDR39U1, LRCH3, ZNF540, ZNF263,
ZSCAN18, L3MBTL1, ZNF445, ATXN3, MSANTD2, ZNF549, MCM3AP, ZNF518A, SLC12A4, TNRC6A, CLK4, TTC17, NBPF15, NR2C2, SUGP2, ENGASE, SRRM1, EDRF1, WDR73, DNHD1, ZNF76, ZNF345, INTS11, EP400P1, KLC1,
USP40, UBAP1L, POLG2, LTB4R2, TTLL3, CCNL2, CEP95, NICN1, TAS2R4, PPWD1, PRPF40B, RNPC3, ATXN2, NUMA1, ACIN1, STX16, LAS1L, TTC31, ARGLU1, TUBE1, PRPF3, PIGG, MDC1, TRIM52, ZNF302,
OTUD3, PNISR, PRMT7, ZNF783, CTC1, ZNF594, PNN, GPATCH2L, DFFB, PI4KB, CMTR1, LUC7L3, FUS, SIN3B, MRNIP, TUBGCP6, TAF1, KRABD3, DDX55, SF1, GOLGA8R, CSAD, TJAP1, TRMT44, STAG3,
TTC14, CLK2, TSTD2, LDB1, LENG8, RPAP2, ZNF23
